right ventricular cardiomyopathy
Homo sapiens, Harmonizome dataset HPO Gene-Disease Associations

Right ventricular dysfunction (global or regional) with functional and morphological right ventricular abnormalities, with or without left ventricular disease. (Human Phenotype Ontology, HP_0011663)

Link: http://compbio.charite.de/hpoweb/showterm?id=HP:0011663
Set type: phenotype
Association: gene-phenotype associations by mapping disease genes to disease phenotypes
Measurement: association by data aggregation

Genes (9):
- DES (desmin)
- RYR2 (ryanodine receptor 2)
- TGFB3 (transforming growth factor beta 3)
- JUP (junction plakoglobin)
- DSP (desmoplakin)
- DSC2 (desmocollin 2)
- TMEM43 (transmembrane protein 43)
- PKP2 (plakophilin 2)
- DSG2 (desmoglein 2)
